Organism: Mus musculus (genes given as human orthologs)
Source: Harmonizome dataset MPO Gene-Phenotype Associations
Set type: phenotype
Association: gene-phenotype associations from phenotyping studies of knockout mice
Measurement: association by various assays depending on phenotype

Genes (7):
- SHH (sonic hedgehog signaling molecule)
- TCF21 (transcription factor 21)
- HOXA5 (homeobox A5)
- FGF10 (fibroblast growth factor 10)
- MYCN (MYCN proto-oncogene, bHLH transcription factor)
- ITGA3 (integrin subunit alpha 3)
- NKX2-1 (NK2 homeobox 1)

Gene list: impaired branching involved in bronchus morphogenesis
partial or complete failure of the process in which the branched structure of the bronchus is generated and organized (Mammalian Phenotype Ontology, MP_0011028)
Link: http://www.informatics.jax.org/searches/Phat.cgi?id=MP:0011028
